# Testis Male 60-69

Organism: Homo sapiens
Source: Enrichr library GTEx Tissues V8 2023
Set type: genes expressed above or below average in a tissue or tissue sample
Resource: https://gtexportal.org/home/

Up-regulated or higher (100):
AXDND1, C11orf65, BTG4, SLCO6A1, DRC11L, CHRNB4, TSGA10IP, CFAP53, ADAD2, YBX2, CCDC70, PDCL2, CCDC150, LIN28A, CYLC2, WDR87, KRTAP20-4, AURKC, SPATA31C1, CCDC158, DEUP1, DYDC1, SPATA31A1, MOV10L1, FAM209A,
COX6B2, ANTXRL, RIBC2, SPATA31D3, LRRC36, OTOA, FAM209B, ZNF705A, LRTM3, EID3, GOLGA6A, IQCF1, C5orf58, CATSPERG, LRRIQ3, SIGLECL1, CCT8L2, DDX4, COX8C, KCNV2, SMIM2, TMCO5A, NOXRED1, SLC9C2, STK31,
C9orf43, FAM228A, ZAR1L, POTEA, ZPBP2, SPINK2, SPATA31C2, TPTE2, EXD1, FOXN4, POTEC, CCHCR1, RGPD4, DNAJC5G, GDPD4, KCTD19, CCDC38, ZNF541, INSL6, FAM217A, SPATA31D1, LIN28B, PRAMEF11, TAS1R1, ZIM3,
USP29, EFCAB3, SHCBP1L, BRDT, PHF7, KRABD1, NAA11, NACA2, PMFBP1, FKBP6, RDM1, RGPD3, OR1R1, VRTN, ERVW-1, CNBD2, OR8G3, HSF2BP, C12orf42, ATP8B3, ANKRD7, CFAP99, MAJIN, DDX53, CATSPERD
